Prostaglandin J2
Homo sapiens, Probes & Drugs

Targets (4):
- MAPT (microtubule associated protein tau): biochemical pActivity 4.45
- PTGDR (prostaglandin D2 receptor): agonist; biochemical pActivity 9.0
- PTGDR2 (prostaglandin D2 receptor 2): agonist; biochemical pActivity 8.2
- UCHL3 (ubiquitin C-terminal hydrolase L3): biochemical pActivity 5.0
